Organism: Arabidopsis thaliana
Source: AGRIS AtRegNet (part 3 of 4)

DAP-seq targets, PMID 27203113, continued:
AT4G02210, AT5G58280, AT1G34750, AT2G24650, NUDX13, AAK6, SP1L5, AT1G11185, NKS1, AT4G09940, AT4G37553, PSD1, AT5G44065, ABF2, AT5G50460, EBP, AT4G15690, AT5G39410, AT5G55440, AT4G25770, AT3G27140, ACA8, ERD14, AAP1, Iqd4,
AT1G18720, PATL2, MYB20, AT5G57610, AT3G22275, AT3G19790, AT5G56800, AT3G30852, AT4G19925, PMEI5, PCS2, AT2G24990, AT4G32620, AT3G22160, AT1G63210, BBX13, JAZ8, AT4G01516, AT1G15870, AT5G28225, AT5G16453, ETR2, AT5G53910, AT2G18240, AT3G50640,
HAE, AT1G70110, AT5G10020, NAC061, AT1G51805, AT1G36050, CNBT1, AT3G43546, MLO9, SULTR1;1, NLP1, AT1G74510, AT2G30620, AT1G34042, CDT1B, CYP86A2, AT2G04580, AT1G36250, UMAMIT4, AT3G06880, AT5G07740, AT3G44760, AT1G33855, AT5G35603, AT5G62623,
AT5G52530, AT3G25610, AT4G16563, AT2G07660, AT4G16610, AT1G21670, BGLU44, EBF1, AT2G20070, PLDP1, CNGC6, AT5G57580, AT3G03726, MIR833a, AT2G04170, AT2G25625, AT5G59850, AT2G38260, RTFL17, AT1G74840, UNG, PDE331, AT4G18255, AT5G65015, AT3G14260,
PAL1, AT1G45234, ABCD1, AT1G33700, AT1G12423, PRS3, AT2G19060, AT1G03070, PUB23, AT1G14600, ERL2, AT1G26620, AT5G53420, AT3G23085, AT2G09862, AT1G05640, AT1G32950, MGP, AT1G59725, AT5G04680, AT4G38280, AT3G46850, AT5G27750, SAB, AT2G11235,
AT1G66900, AT2G06910, CYP705A23, ABCG12, AT5G47900, AT5G43450, AT5G19840, AT3G10770, UBC23, SDG14, RR10, AT3G44091, AT5G47050, AT1G23690, AT3G20620, AT2G46170, AT3G12930, AT1G37113, AT1G32040, EMB3101, WIP2, UGT84B2, AT4G28811, AT1G74640, AT4G05582,
AT4G34588, AT1G61770, AT5G49640, AT3G61750, AT3G29034, NRPD1A, CYP84A4, AT4G20690, AT1G45688, AT2G04790, LHCB2.1, AT1G51370, ABCI20, SESA4, AT2G21110, AT3G62422, TGA9, ICR1, ATBETAFRUCT4, AT3G16670, BCA5, AT5G57230, AT2G03810, AT5G35413, AT1G75900,
AT5G53540, AT1G79510, SMZ, AT3G24927, AT4G02030, GH9B9, AT3G53630, CDKE;1, COP9, AT1G17790, AT5G28580, MSL10, AT3G52480, AT2G14843, AT5G51740, MIR828, PELPK1, NAC027, AT1G64530, AT2G30984, AT3G15351, AT4G13150, AT3G43540, AT1G58225, GORK,
NP2, AT1G58220, AT4G22000, AT1G75360, AT1G66830, AT5G42010, AT5G01390, AT5G01610, IAR3, TPP, AT5G63135, AT1G76350, AT1G48580, AT3G22250, AT2G29710, AT2G05400, AT4G37705, AT5G41050, AT4G15590, MAA3, GLDH, AT4G11930, SYNC1, DEAR3, EXO84B,
SK19, AT5G25305, scpl18, AT1G32280, CPUORF47, RNR1, PLDEPSILON, AT5G27770, AT4G10730, MIR835, AT1G01770, AT1G20720, AT3G29077, CYTC-2, AT5G28190, PAF1, AT1G69300, RAD52-1, AT1G56150, RTFL20, RHS19, ATK4, AT4G39930, AT3G27450, AT5G28523,
AT3G14280, AT5G35370, AT4G27610, AT2G45010, AT5G43415, PUB17, AT1G65230, AT1G68140, PHV, AT1G14390, CSN5B, SPPA, AT1G80690, APY2, AT2G04035, AT2G19160, AT3G15240, MBAC1, RLP29, HDA7, AT1G76230, AT3G42510, AT1G49170, IQD22, AT4G26810,
AT4G36510, AT5G38070, GSTU27, AT3G26490, AT5G26990, AT1G09880, AT5G50130, CBL1, AT4G37130, PIN1AT, AT5G51770, SYP23, NET1A, YUC4, NF-YA8, AT4G08490, AT5G23235, AT1G61415, AT3G59190, AT1G73440, SNAP29, QUA1, AT1G68260, AT4G15240, AT5G28463,
AT1G61353, AT2G41250, AT1G66110, AT3G25470, PMZ, AT2G37840, AT5G28643, AT2G26110, RAD51B, LUP5, RER1B, SS4, AT2G11020, AT5G16380, AT1G17680, AT5G47160, AT1G22610, KCS12, AT4G10695, ASL5, AT1G52696, PSBR, AT1G55680, AT2G13530, AT1G74250,
AT2G31080, AT4G25620, AT5G45190, AT1G09910, AL6, ATS2, TBL42, AT3G58000, AT1G71000, AT4G37080, AT1G19290, ZW18, AT5G65340, CTF7, SUVH3, AT5G59240, AT5G37890, LCR60, AT2G12977, AT3G54680, LEJ2, AT5G43150, LOG4, AT2G20710, ABCA3,
ABCC1, AT1G77220, CYP714A2, AT2G22750, APK, AT4G23740, CB5-C, AT3G49550, AT5G38090, AT2G23370, AT2G34810, AT2G19180, TBL31, MIF3, LCR81, AT5G60750, TRM20, AT1G17400, AT3G07140, AT1G30800, AT1G15920, AT1G45120, AT5G22020, AT3G13410, UTR6,
CDR1, AT5G20447, PANK2, AT3G52500, AT5G50000, AT3G21210, ASHH4, AT3G51250, DAN1, CYP718, AT1G17360, AT2G34340, BZO2H1, AT2G14880, AT3G58110, AT1G68735, RABB1a, AT1G69485, AT5G15500, AT5G57885, AT1G48490, AT5G47730, AT4G28430, UGP1, AT1G23770,
AT3G57750, AT2G38740, WIH2, PPCK1, CPK30, CBL9, PAP11, AT3G27880, PP2C52, HIT1, CCC1, PCN, SQE2, LCR49, AT1G14910, NFC5, AT3G44820, AT2G05420, SHL1, AT1G56380, FMO1, AT5G66150, AT1G44810, CPK17, IPS1,
PARG2, AT1G28120, AT3G54880, AT5G53830, AT5G10680, AT5G42310, TBL11, AT2G21550, AT1G23100, NFXL2, AR192, AT5G26320, CAM7, UK/UPRT1, AT4G16470, GATL5, AT5G35912, FBA8, TTN9, AT3G06125, AT1G28750, ERF71, AT5G03030, EMB2754, ATU2AF65A,
AT2G45920, AT2G26380, CR4, AT4G29590, CCT2, AT1G43883, RR21, AT3G21410, AT2G40435, VDAC4, AT3G03440, AIP2, AT5G28823, COR314-TM2, EXL4, AT3G10912, PSL4, AT1G56300, ARF16, AT5G57710, AT4G21605, NRT1.5, ABF1, AT3G28220, AT1G06830,
AT5G56160, AT4G12070, AT2G04220, PR5K, AT1G11480, MIR395c, AT1G27550, AT5G34832, MYB0, AT2G32060, AT5G19030, PP5.2, NTMC2T6.1, HIPP21, AT2G45060, ATML1, AT1G35740, AT4G30800, AT1G43886, AT5G51490, AT3G07720, AT1G68420, AT1G55928, IQD18, AT1G14160,
AT5G50020, AT3G54930, CKS1, AT5G55896, NIP3;1, ALDH5F1, AT4G18850, AT2G26050, AT3G09500, AT1G70200, AT1G09680, AT1G01180, AT2G39170, ILA, ENT4, TINY2, AT5G62560, AT4G15990, SKP2A, AT3G57810, AT5G56920, GAUT13, AT5G10460, MSL9, AT5G46645,
CARA, AT3G19630, NET1C, ATK1, AT4G15830, AT5G26670, OPT2, CDG1, AT2G23808, AT3G04930, NGA4, AT5G48800, AT1G22010, MBD11, AT2G48020, AT4G30100, AT1G21651, CDKB1;2, Phox1, ASL9, TBL30, AT3G49560, ATB' DELTA, AT1G11110, ECA4,
TAF5, AT1G17390, AT5G46105, HON5, CNGC14, AT5G47430, AT5G45720, AT4G01330, WRKY46, AT4G19750, PLA2A, KCO2, AT1G53610, CYP710A1, AT5G56190, AT4G14200, AT3G47342, AT2G31710, HEXO2, VDAC2, UBC18, YUC8, RD21A, TAF2, AT1G33120,
AT4G24920, AT5G55790, AT3G05327, AT3G43760, AT5G34862, AT4G39860, AT3G06760, AT1G29140, AT2G36570, MPPalpha, AT1G70220, AT5G28900, UPS1, RTFL11, AT3G56180, GPP1, MYB25, AT4G22800, AT4G34360, AT2G39420, AT2G24761, AT3G44850, ABCB27, AT1G57690, AT2G22070,
MEE38, AT5G02760, AT1G29160, AT1G73400, ZIM, AT1G48730, AT1G73602, AT4G37290, AT5G07760, AT3G52030, AT3G29075, ABCG21, ATMYC1, AT3G44935, LURP1, AT5G02860, AT3G12860, AT1G32140, AT2G46490, SIP1, AT3G42680, AGP18, AT2G22482, HMGB2, AT4G22840,
PMEI1, AT3G58590, AT3G52490, AT1G19690, NDL3, AT4G22120, AT1G63420, AT2G04990, WRKY17, AT1G69760, SQD2, ABCI17, AT3G04210, AT1G67160, FLU, AT3G56590, TRY, AT4G29360, AT5G41430, SDG16, AT5G37170, CIPK20, AT5G57640, VIP5, AT3G29520,
AT1G68040, AT5G38396, AT2G38430, GolS3, AT1G57810, AT1G13650, AT4G31880, AT4G00890, AT4G05497, AT5G02890, LSH10, AT3G52680, CPK14, AT3G45620, AT5G45020, SHB1, AT5G53680, AT2G25697, AT4G21360, AT3G31470, CDS5, AT2G07215, AT3G11880, AT4G30780, AT2G36695,
AT5G53880, AT5G47130, AT2G31490, AT3G47110, AT4G20770, TPPD, AT3G52950, AT4G11030, AXR1, AT1G78990, PRHA, AT5G28850, AT3G27400, AT3G30390, AT3G52345, AT3G12320, AT3G04050, AT5G46170, PAD2, PTAC15, SEP4, AT1G57613, ATCHR12, AT4G22580, AT3G02740,
MBR2, AT2G03200, AT4G11300, CYP81K2, AT5G03995, ARF6, AT1G72720, ESD4, AT3G03070, AT2G35880, AT2G18969, UBC5, AT5G62890, CDC27a, AT1G76630, AT4G34880, AT2G19210, AT1G18820, AT5G03120, AT3G30393, JAC1, AT1G02260, NAC103, AT1G21540, AT5G28415,
AT1G78930, AT1G27000, PPK1, AT4G35320, CRK10, AT2G16220, PUT4, PERK8, AT1G30660, AT5G26673, AT2G30480, NAMT1, AT5G18750, TOC64-III, AT4G11410, THH1, MIR156h, AT1G50180, AT1G09370, AT1G32250, LOG9, AT5G42325, KEU, AT5G09620, TAPX,
AT3G54290, AT5G16590, CESA2, AT4G02610, ASF1B, AT4G07940, AT3G07290, AT1G12330, AT1G42698, AT5G25840, AT3G49960, CEF, FUT11, AT4G30240, EMP1, AT3G10540, AT4G39880, AT2G46375, AT2G14200, AT3G01740, AT5G45740, AT5G65687, AT5G44760, AT5G24050, AT5G04270,
AT3G21295, ROPGEF11, AT5G15400, AT3G22210, DIT2.1, AT3G28660, CKL2, TRFL7, GAE1, SKOR, AT3G20155, ENP, AT2G21480, GNL2, AT5G56452, ATMND1, GAE6, AT3G13070, AT3G25030, AT1G60770, AT1G61860, SPX1, APT3, AT3G31990, ACA1,
AT2G04750, AT4G14530, AT3G29550, ENT7, AT2G35810, ITPK1, AT3G18900, AT1G14430, FAP1, AT2G14550, AT1G64830, AT1G48090, AT5G05330, AT3G09020, AT1G32680, AT2G13272, AT1G67150, AT1G12030, STP1, AT1G30240, EDA12, AT4G08099, AT4G00872, AT3G42622, AT3G24929,
PSS1, YUC10, RLP15, CSN6B, VSR3, AT3G10610, LYM2, AT1G12250, BZO2H3, AT2G04510, AT3G02690, AT2G33260, AT1G63810, BET10, RAD54, AT1G07270, AT3G06870, MYB31, AT1G65120, HDA15, AT5G03700, AT5G40150, AT3G26605, MYB51, AT3G13240,
PEX12, AT5G41920, AT1G04850, ATWHY2, AT4G34550, AT5G49210, AT2G37900, AT1G36360, AT4G01023, AT5G47435, CAD5, AT3G28710, AT5G56570, sks5, AT5G18760, AT5G51130, AT2G22690, AT5G19090, AT4G19050, HEB1, AT2G29970, AT2G15750, AT2G40980, BZIP53, ABF3,
AIP3, AT5G28263, AT3G10180, AT4G15061, AT4G10820, AT3G05770, AT4G37110, SAUR22, AT3G15350, RTFL22, AT2G41440, AT3G16190, AT2G22660, AT1G45100, IMS2, AT5G28935, AT4G20220, UNE4, ACHT2, AT1G61930, AT5G30490, AT4G24430, AT4G26980, AT1G44790, AT4G03976,
CYSD2, UBC7, UBC13, AT1G55220, AT3G29185, ORP2A, AT2G28080, AT1G33910, AT3G53611, PNP-A, AT1G47330, AT1G16870, EMB2799, AT1G62660, AT4G18950, AT5G24620, AT1G12120, AT1G14240, CASP5, AT3G59350, HCF244, AT5G43420, PTAC4, AT5G60720, AT5G40595,
AT2G42388, AT3G49800, UDG4, RAB7A, AT3G44510, THY-1, LAC10, AT1G63840, AT1G33050, AT5G44286, EMB3142, HB34, AT1G54290, ATCSLC08, TRM24, CYP71B35, SHOT1, SADHU5-2, AT3G32180, CKX7, AT4G11230, AT3G25545, AT2G46420, AT2G30990, UBP10,
MUG6, VPS35C, AT5G58120, SIP1A, AT3G13260, AT2G44060, EPF2, TCP10, AT2G47010, PAP2, AT2G12462, AT3G30790, AT3G22920, AGD4, RPL18AA, AT1G01830, AT5G46510, WRKY53, AT5G39010, AT2G12400, AT2G05340, AT3G47250, PDLP4, AT3G32040, AT2G13470,
WRKY50, AT2G27160, AT4G37095, AT5G18950, AT4G16140, TOC1, AT4G06488, AT1G23580, AT3G01230, AT2G44940, AT2G39560, CYP78A8, AT1G32860, AT1G26180, AT5G48590, AT1G20240, KCS8, MYB61, AT4G00940, AT3G53190, GLU1, AT4G12530, AT3G04600, GLIP4, AT2G45412,
AT2G17787, WRKY39, CB5LP, AT5G66250, NCED3, AT1G72500, AT4G22050, LOH2, AT3G47070, GATA15, UKL4, ZAP1, AT1G14518, AT4G28770, AT2G45250, EMB25, AT5G14130, AT5G64880, AT1G24485, AT1G62305, AT2G14800, AT5G10990, AT1G18910, AT3G51930, AT4G03590,
AT1G72340, AT3G21215, PIL5, AT1G73350, AT1G03010, AT3G29618, AAR3, FUS5, MAPKKK14, AT1G36010, AT2G18465, MEE27, PUM14, AT1G55840, AT1G29120, AT5G60190, AT5G51630, AT2G39130, AT2G09795, AT3G07210, AT3G27550, GLR3.5, AT1G03022, AT5G20050, AT5G50990,
GolS2, DGS1, AT4G16000, CAT6, AT5G54750, NF-YA2, MTR4, CYP705A33, AT5G37460, BSK1, AT1G30640, QKY, AT4G05340, AT5G66980, AT4G33150, AT5G37920, AT5G10160, AT1G49832, AT2G26920, FLA20, TBL26, AT3G45210, PSK3, AT4G04300, AT1G13310,
AT1G52211, AT2G47880, AT5G04386, AT2G42180, AT2G13080, AT1G04890, PP2-A2, LCR62, AT1G30470, AT5G59270, EMB975, NET2D, AT1G08040, AT4G07586, ULI3, AT2G34150, AT3G57970, AT5G37667, AT4G30790, AT3G50210, RPN5B, AT1G13755, AT5G59680, AT5G46680, AT5G41330,
CLE2, NUDT9, AT3G46930, AT1G54310, CW7, MIR773a, AT2G19385, AT3G59160, MAKR6, AT1G31258, AT1G15385, AT5G51260, AT1G23150, AT1G15120, AT1G20580, AT3G15380, PCR11, AT5G64572, AT3G05640, LBD35, AT1G77290, emb2444, AT5G10410, GSR2, ICME-LIKE2,
AT5G19900, DCF, AT2G36180, HCF153, MAP18, AT2G25270, AT3G44765, SIRANBP, AT1G48325, AT1G04778, AT1G50670, LOG1, AT3G04760, CHR5, SEX4, PKDM7D, AT4G36970, PSK6, AT3G53065, AT5G62580, AT5G27280, AT4G14305, AT1G54020, AT1G18420, AT4G29260,
CAM8, SLD1, PnsB2, AT3G51940, CLC-D, ARAD1, AT4G20310, XBAT31, AT5G13240, AT4G33890, AT3G18570, MYB12, AT2G35613, AT2G47090, AT3G58130, AT3G45430, QRT1, AT4G35295, AT2G40200, ZAT, HO4, CYS1, AT4G27700, AT4G25585, AT3G60610,
AT3G06530, AOP2, AT2G14770, HMGA, CPR5, AT5G49900, AT3G63240, FUR1, GPX6, CAC2, GAS41, AT5G26622, INH3, AT5G46130, MIR156e, NAP, AT4G18380, AT5G33715, GSTU10, AT5G58900, AT5G24260, AT4G30970, VIN3, MYB81, TSL,
AT5G63070, AT2G16895, FYPP3, AT5G49015, CYP81F2, AT5G18190, AT1G34060, AT5G64030, AT1G63860, AT1G27750, AT3G46340, AT4G21660, PUB4, AT5G48220, VAMP723, AT1G35513, SR45, SGP2, MYB40, YLS7, AT3G01472, THY-2, AT3G24230, MSBP1, AT3G49490,
HCF107, AGL66, BGLU45, AT1G56520, AT5G35207, AT3G25400, AT4G08450, ZIP11, AT1G52310, WIH1, AT1G10380, AT3G52760, AT4G38710, CYP76C3, RPP13, J8, AT5G28056, AT5G06480, SR1, AT1G61990, AT3G59390, AT4G34180, AT5G24750, AT4G35880, AT1G63660,
AT5G41190, AT4G12500, GRIK1, AT5G45990, BLH11, ECT8, AT5G40140, NLA, AT5G57200, AT4G35510, AT4G20160, AT4G07790, AT4G14743, AT4G37608, SBE2.2, AT1G07710, LTPG2, AT1G15900, AT1G35995, FTRA2, AT2G01540, AT1G61690, AT1G69818, AT1G64100, AT4G36600,
RLP7, NSP5, AT2G44530, GRF8, AT2G20420, ADF9, AT5G24890, AT3G63450, AT3G25430, AT1G77770, AT5G26830, PUM19, SAE2, AIR3, AT5G37290, AT3G06180, AT5G37030, YUC2, NAC007, AT3G44570, AT1G33020, AT1G61850, AT4G09520, LLG1, EMB2775,
NOI, AT5G19485, TRM26, AT3G17350, AT1G60070, TBL6, AT1G68180, NRT2.4, AT5G23850, AT2G33490, ATX2, GUS1, AT5G52710, AT4G08160, AT3G11770, AT1G48820, MAP65-1, AT5G40310, AT3G60961, PRA7, KCS2, AT3G29180, AT1G16750, AT1G10385, AT3G62930,
MIR396a, AT4G36840, AT5G16470, AT1G44608, AT1G50410, EML2, PP2-A11, AT5G54890, PIR121, AT4G19460, AT1G23390, HCAR, GSL1, EMS1, NEK4, AT5G13225, AHL19, AT1G67340, AT5G45000, CAM9, HB-7, ARO4, AT1G22800, AT5G41760, NAGK,
GSTZ2, BRM, AT4G21895, AT5G24340, GPX5, AT3G57980, AT5G26805, HAM3, AT1G09490, AT2G06240, INVH, AT1G43387, AT3G45190, AT1G52790, AT5G48630, AT4G28830, AT5G22930, AT1G80810, AT4G22940, AT1G27850, AT5G53620, AT5G02210, ABCI10, AT1G33440, AT3G62650,
AT1G75388, AT1G26170, FASS, TIR1, TOM20-3, A/N-InvB, AT4G01340, AT1G17430, CPZ, AT5G26220, WOX8, AT5G55520, HSL2, AT3G30819, AT5G53815, EDA16, AT5G40855, GATL6, AT3G48140, QRT3, LARP1a, C4H, AT3G50320, AT2G16860, ZPR3,
MYB118, AT2G05755, AT1G36850, AT1G21060, AT1G19830, TAS3b, AT1G29810, MIR160a, HOS15, AT1G26930, AT4G27980, AT4G02840, HB52, AT5G23430, AT2G07540, AT3G63320, PLDDELTA, AT4G36150, HOL1, AT4G28362, CDSP32, AT2G27130, AT4G04580, AT4G16892, MYB2,
ROXY2, GSTU7, SUR1, DUF5, AT1G28620, AT1G66235, AT5G63190, AT1G49210, GID1A, AT4G09468, AT1G54980, AT3G49140, AT1G18735, AT1G29580, AT3G21300, AT5G65305, AT4G11400, AT1G63490, AT2G44175, HAT22, SLO1, MDP40, AT1G23460, DIP2, AT5G43530,
AHL22, AT1G24420, AT1G12490, AT5G25200, MIR403, NET4B, AT1G24733, SHA1, AT1G76720, AT2G28620, AT4G14490, AT2G36630, AT1G80720, AT3G57460, AT5G41320, PYL3, FPF1, AT2G07530, AT1G54445, AT5G26730, AT2G01250, AT1G45170, AT2G28970, AT4G32640, AT5G66330,
AT1G32610, AT5G35950, AT2G30220, PFK7, AT1G24068, GLK2, PLDGAMMA1, NAC042, AT4G08430, AT5G48740, AT3G44205, AT1G75000, AT3G49080, ABCB7, MAG1, AT5G18360, RL1, DIM1A, AT4G08960, AT2G41640, PUB13, AT2G30270, AT5G37550, UMAMIT38, CYP78A9,
AT5G56520, UGT84A2, NAC052, AT2G22610, AT4G22592, BRD4, AT1G57710, AT5G42510, AT1G70010, GDU3, FAS1, AT4G14160, AT1G70000, AT1G79720, RLK1, AT1G67325, AT5G52990, CESA4, AT2G17930, GGH3, AT4G22380, MEF18, AT1G42852, TET2, AT5G46595,
PAP9, MFDX1, AT1G72350, AT4G39900, AT2G39710, HKT1, AT5G09770, URH2, AT5G19340, PAD3, AT3G07010, AT5G67170, NAC085, VAG2, AT1G47910, AT1G15800, AT2G32580, AT5G14650, AT3G44516, AT1G03610, ACA.l, AT2G25590, AT3G22968, AT2G37555, AT3G45900,
SUC1, AT1G08580, AT3G42148, AT1G67350, AT4G14240, CYP705A28, BLT, AT1G12450, AT3G13690, UNE14, VCL1, AT3G44050, AT3G01961, PEP, AT4G16330, QSOX1, AT2G04925, AT2G01560, AT1G60750, AT5G25500, PAB3, CYP716A2, AT3G59950, AT2G36860, AT5G46610,
EMB2777, AT2G18840, AT1G12470, AT5G06400, HSF A4A, AT1G09220, AT5G34780, CYP89A3, AT2G25300, UBQ12, AT4G17840, AT4G32230, AT3G44713, AT3G50710, AT5G56850, ESP4, AT5G20800, SMG7, NDB2, AT5G22400, AT4G09060, AT3G25790, AT4G15680, AT5G55270, ECT5,
UCL1, AT2G15860, LBD11, URE, CRF6, AT4G14900, AT3G55840, AT5G23110, AT4G37560, ARLA1B, AT4G02180, AT1G79060, AT1G13448, AT3G48275, AT1G70360, AT5G40570, AT4G17440, TH7, AT5G11242, AT5G02170, AT2G19530, FT1, AT3G27210, AT5G08440, TPR3,
CLASP, AT2G05920, AT2G39360, AT1G35612, AT5G55050, TAT3, SEC10, NdhT, AT2G11891, RH39, AT1G70505, AT4G17270, AT5G01542, DSS1(I), AT3G63020, AT5G25265, AT3G12340, ARPC4, AT2G39805, AT5G45280, NEK5, CAT8, SINAT2, AT5G25102, AT2G23270,
AT2G17556, AT1G58643, AT4G33980, TIL, GAE4, ABCG43, AT4G04316, AT3G07540, AT5G19860, AT3G16712, AT4G08520, IRT1, AT4G03600, AT4G12260, AT5G25400, SHM7, BGAL12, AT4G33100, AT4G02120, PGDH, AT3G57000, AT4G29250, OBP2, AT3G07870, AT1G43763,
AT5G27395, AT5G10620, RLP9, AT1G44830, AT5G56820, AT4G30370, AT1G31790, RR16, AT1G33090, AT5G64120, AT1G54920, AT4G36270, CYP88A3, AGP22, AT5G04980, HIR2, AT3G60270, ALA3, ERF15, P4H5, AT1G29820, AT5G64690, AT1G65985, AT1G32690, AT4G06491,
AT4G31000, DL1B, AT3G14030, ACLA-3, AT2G18850, LCR56, AT2G37050, CSLC5, AT1G19715, TOC75-III, TLP4, AT5G12470, TPS13, AT1G75210, AT1G46696, AT2G45460, WSIP2, RLP50, SDG2, LON1, RH1, AT5G37730, AT5G06450, AT1G32360, SYCO ARATH,
AT4G33985, AT2G36690, MKS1, RABA1d, AT3G15578, GSO2, ATMAP65-6, ABCG42, AT1G20735, AT4G28240, AT4G13550, CLE19, PGL5, AT4G21890, AT3G02910, AT3G45230, AT4G13780, AFP3, AT1G74580, ADK1, NAC3, AT2G32560, AT3G49350, LPPepsilon2, ETP1,
ATSAC1, AT4G06547, RECQL2, AT3G47170, AT5G46195, ML5, UBC33, AT1G11660, AT3G50835, OFP16, ELF4-L4, AT3G28570, TUA4, AT4G17585, AT3G31005, TOP1ALPHA, PSAH-1, AT5G24180, AT3G63290, ATIM, AT4G26820, AT3G61680, AT3G07273, AT1G61160, AT5G36228,
AT1G30550, AT1G33750, AT5G28641, AT5G49610, AT3G50022, LHCB4.2, AT5G40320, AT3G58240, AT2G17710, AT4G18372, AAT1, AT5G41120, AT1G61320, ARR15, IREG2, G3Pp1, AT3G26990, SPX2, UTR2, A/N-InvC, IQD23, sks4, AT5G49850, AT5G02230, AT3G57940,
AT5G02450, AT2G28105, AT1G34530, PP2-B13, APL, AT3G58730, AT4G15040, AT3G42320, AT2G17055, AT5G46230, AT4G31805, EB1C, LARP6a, AT2G01275, AT5G48270, AT1G58420, SDS, GATA5, RLP12, AT3G44805, AT3G48460, CIPK5, AT4G23730, AT5G64670, AT2G43760,
AT3G29578, AT3G27870, AT5G62950, AT5G46190, AT1G78010, HAK5, CYP705A16, OEP7, AT5G28996, FPS1, GSTU20, AT1G55625, AAE17, IMPA-4, GC1, PAA1, NUDT17, AT4G09432, AT5G45780, AT2G10970, MIR832, NF-YB1, ATI1, AT5G38975, RGF2,
REV, SCAB1, AT3G43430, PDF2, AT2G33960, CPK22, AT5G14710, AT5G37150, CRF1, AT1G35150, DL1E, AT5G66810, AT4G33905, AT1G50830, AT5G15690, APL2, AT2G41270, AT5G23650, RABG3A, AIF1, GLA1, PUM8, ARD3, AT5G49530, WRKY62,
PTEN1, HPT1, AT3G22350, AT4G09340, EIF3C, AT2G40530, AT5G65166, AT3G43575, AT1G42718, AT3G16800, AT2G18196, AT4G16640, AT2G40460, GSTU19, AT5G41950, GPX2, AT2G10253, THE1, THAS1, GCN2, AT2G33845, FC1, AT1G23960, SIR, RUG3,
GSR 1, ISPD, AT1G12805, AT1G36320, PEPR1, AT1G04930, AT3G29375, LHCB4.1, RSW10, AT1G77750, AT3G50620, APX2, CM3, AT5G39473, AT3G12830, AT5G41850, PYL1, AT1G05280, BGLU25, AT3G51075, AT2G44210, AT3G30110, AT1G65180, AT1G52415, SYP131,
AT1G25300, AT5G17780, AT3G17410, MED31, AT1G76600, AT2G11880, AT5G28050, AT4G00160, VEL3, AT4G22265, GLDP1, AT5G02220, KCS11, AT4G15740, PME31, AT1G20800, AT5G49410, AT3G32035, AT1G17130, AT5G18200, APK4, ALDH10A9, APC7, AT3G31023, AT2G25770,
AT3G13000, LHCA4, AT3G18180, AT3G43144, XIG, AT2G14255, AT5G23510, AT1G06270, AT3G27600, AT1G05380, NRT2.5, AT3G43625, ACS9, GSTF11, CTEXP, AT1G26190, AT4G08101, VPS26A, AT1G49230, AT5G05790, AT3G19780, AT1G20135, DFB, AT3G33055, AT4G01020,
SIP3, STP2, ASP4, MCA2, AT1G14345, AT2G01610, AT3G56760, AT2G17660, ML3, AT3G14517, AT2G02290, WR3, NFD4, AT3G19850, CRK42, NF-YA5, AT2G10175, AT1G79660, AT4G24440, AT1G23650, SCPL43, AT5G54030, AT1G03935, AT5G16410, AT1G60783,
AT1G48840, CLT2, AT5G19810, AT1G10417, AT1G51310, AT3G51720, AT2G36670, AT3G53470, TAF11b, TPX1, AT3G58530, AT5G51180, PEX3-1, AT1G32530, IGPD, AT4G18375, AT3G29634, AT1G27030, AT5G55220, GDU7, RAD50, COX6B, AT3G19310, AT4G08945, AT2G05647,
AT5G34854, AT2G03250, AT1G69350, NCED9, AT4G04460, AT2G25510, ABCB9, AT1G13720, AT3G54440, AT2G38330, ASA1, AT5G41401, RTM3, WRKY3, NUDT11, SRF6, AT3G44262, CUC3, FAAH, PAHX, VPS26B, AT1G77160, AT4G26005, AT5G50995, CDC45,
RBP47B, AT5G44540, IDL3, AT5G62570, AT3G03210, AT3G11760, MLO2, AT4G12115, AT3G11160, AT5G25615, AT1G26680, AT2G27140, AT5G08360, AT5G41540, AT2G24950, MUB1, AT3G22440, AT1G23350, AT4G17960, PA200, AT5G54480, AT1G26200, AT2G05510, AT2G43600, AT5G26250,
MCT1, AT5G46150, AT5G48940, AT3G09863, FT, KTF1, AT5G33415, AT4G38050, AT5G20370, AT1G61240, AT1G08315, AT2G15010, AT1G52100, AT1G69360, AT4G03610, AT4G01570, AT5G25990, AAE15, AT3G53550, AT4G35080, PP2-B1, ILL6, AT1G69570, IBR5, ZIFL1,
EXO70E2, BZR1, PLP9, AT3G47940, RHS8, AT4G22545, AT4G25920, AT2G11640, AT2G13200, AT4G24330, AT5G54970, DFD, AT5G23910, AT4G11810, AT1G20460, RIK, NST1, AT4G02540, AT3G44090, AT1G12830, AT4G35589, AT2G44700, AT2G22425, AT5G05365, AT2G11485,
EMB3127, AT3G58920, AT5G45660, AT1G53163, AT2G29510, AT1G43150, SCE1, AT3G06437, AT1G08005, AT4G37030, FLP1, AT2G41620, UBP8, AT3G55640, AT2G19050, TIF3H1, CCA1, AT2G10510, AT1G22460, AT1G77640, AT3G44955, AT2G29810, RL3, AT2G35795, DGK3,
AT4G15890, MES7, AT4G10140, AT4G05360, AT2G03560, AT3G54470, AVP1, AT1G73600, AT2G05720, AT4G18530, CYSD1, AT3G49400, CDC20.2, AO4, AT3G01380, TIM, AT5G35780, SEOa, AT3G47120, AT3G33187, AILP1, AT4G22170, GILT, AT5G67150, AT3G45245,
AT3G15070, RALFL22, OXA1, NSH3, AT4G30400, FUS6, AT3G25080, HVA22C, AT4G18520, AT3G15115, AT1G15320, AT1G08160, AT5G65130, AT3G56770, AT4G16745, AT4G00090, AT5G14730, TPR4, AT3G15770, AT1G36732, AT5G19095, NCED4, AT5G28200, AT4G38340, AMT1;5,
PAA2, APTX, AT1G36510, CER9, RAN3, AT4G09530, GLP4, AT1G76670, AT3G61755, AT4G32915, AT3G49230, AT3G31980, PDC3, CNGC15, AT4G33290, AT1G33835, FAB1, TPPJ, AT5G24790, AT2G45030, AT5G63340, AT4G12270, LCB2, AT1G01440, RPS18C,
AT1G56555, AT1G52420, AT1G36185, RALFL18, AT1G31000, GSO1, AT3G31970, AT3G32200, MIRO2, AT2G41380, BCAT3, AT3G43158, AT2G20453, AT1G29700, SPL14, AT3G13898, PDCB5, NAP1;3, DOF2.4, AT3G45660, DTA2, AT3G56080, AT5G20770, AT3G44235, AT3G57480,
AT1G47310, AT1G28570, RLK, AT1G69790, AT3G23900, AT4G35270, HAM1, CHR42, AT2G43850, AT1G02870, AT1G08165, WRKY20, MIR167a, AT5G21020, CRF11, PE11, AT1G31983, NAC13, AT2G07042, UMAMIT30, AT1G24570, YUC5, TPR7, BRCC36B, AT1G25570,
AT4G24977, AT5G27925, AT3G30839, AHL18, AT4G04730, AT3G57990, AT3G46950, AT5G64420, AT1G44770, SWA1, AT5G03320, AT5G03930, UGT87A2, AT4G18280, LPAT2, AT3G10190, SKIP, AT5G28300, CCR4, ABCB5, AT3G44096, SCPL7, AT3G29420, GT13, AT1G52155,
AT5G46220, MLP165, AT4G31340, UBC8, CYP86C3, AT2G19400, SQS1, LRX2, ABO3, AT4G39690, AT5G09800, AT1G22160, EMB1674, AT5G55970, AT3G16960, AT3G14170, AT1G05040, AT1G36495, AT5G55830, PUP4, AT5G54585, ITN1, AT4G01000, AT1G68730, TBL16,
LRL3, AT1G67626, AT3G45242, AT4G35110, ZIP5, PARP2, AT5G03350, UCP2, AGO9, AT4G23950, ABCI7, AT1G71870, AT4G27640, AT1G49560, PAP18, MCC1, AT3G14710, AT2G10570, AT3G29797, ABCB3, AT2G43180, AT5G41774, AT1G50140, AT5G46140, SYP21,
BFT, CNGC10, AT3G26670, RHA1, MTM2, PP2A-3, AT1G57670, AT5G29635, TGG3, AT2G41820, ENODL8, LON3, CCS52A2, AT2G35260, AT1G18980, AT4G25870, RLP14, ADT4, AT3G53402, CYP71B6, AT3G11320, MYB84, AT3G24860, AT4G29750, AT1G09400,
AT5G53451, FACT, AT1G11620, AT5G17510, NRPB8A, ABCC14, UGT71C4, AT1G58248, AT5G33410, AT5G28150, HGO, AT3G47200, AT5G67140, AT3G62455, AT4G34035, AT4G34660, NTMC2T5.2, AT3G54830, AT3G02280, DIS1, AT1G29200, AT5G28220, AT5G16700, AT1G23840, SYTD,
AT1G29965, ENODL9, PEN3, AT1G74140, AT5G27930, UBQ7, AT1G75510, AT2G46495, FRO1, PIL2, TOPII, AT4G03695, AT2G15560, AT1G48390, DRT101, NUP155, AT1G02210, AT3G15090, AT2G04870, AT3G13990, CVL1, AT4G12780, AT1G56423, AT1G29450, AT3G45090,
AT4G20810, AT2G45720, MSH3, CSD3, AT1G64210, AT2G16290, AT5G16930, AT5G33303, AT5G28894, AT5G06890, TOPP9, GOS12, CYCA1;1, CRK36, AT2G15880, AT5G54940, SOT18, AT5G52820, CEG, AT4G00390, AHP3, AT2G40765, AT3G04300, AT2G15870, AT3G50845,
PDCB4, AT3G33115, MCM5, AT1G56420, AT4G09390, iPGAM1, AT3G46070, HB6, AT1G01400, CXE5, CYP71B27, MEE65, AT2G15327, AT2G29060, AT1G09150, AT5G12220, AT3G09630, NDL1, AT2G20250, AT3G18955, PIP, CYP86B1, YAB2, MAM1, AT3G57060,
INO, AT2G12720, PIPK11, MIR398b, AT4G29970, TPC1, AT1G55200, AT5G18330, AT1G06250, ALMT12, AT2G10590, AUF2, AT5G01380, AT5G11600, AT4G20200, AT3G18235, PEX4, AT5G60805, COR413IM1, AT1G79570, AT2G02050, AT1G08230, SEC5B, AT1G30790, AT1G17780

Transcription factor: AT4G37180
